Organism: Homo sapiens
Source: miEAA, miRPathDB GO Biological process mature

microRNAs (18):
hsa-miR-125a-5p hsa-miR-128-1-5p hsa-miR-135a-5p hsa-miR-138-5p hsa-miR-140-5p hsa-miR-181a-5p hsa-miR-200a-5p hsa-miR-206 hsa-miR-214-3p hsa-miR-219a-5p hsa-miR-223-3p hsa-miR-26a-5p hsa-miR-29b-3p hsa-miR-30a-3p hsa-miR-4782-3p hsa-miR-491-5p hsa-miR-574-3p hsa-miR-590-5p

microRNA set: positive regulation of transcription regulatory region DNA binding
